STRIP1
Homo sapiens, miEAA, NPInter mature

microRNAs (7):
- hsa-miR-187-3p
- hsa-miR-185-3p
- hsa-miR-193b-3p
- hsa-miR-31-5p
- hsa-miR-27b-3p
- hsa-miR-4306
- hsa-miR-4644
